# PMC4267483 F1

Organism: Homo sapiens
Source: Enrichr library PFOCR Pathways 2023
Set type: genes read from a pathway figure of a published paper
Resource: https://pfocr.wikipathways.org/

Genes (10):
- BRAF (B-Raf proto-oncogene, serine/threonine kinase)
- CBL (Cbl proto-oncogene)
- SHOC2 (SHOC2 leucine rich repeat scaffold protein)
- GRB2 (growth factor receptor bound protein 2)
- PTPN11 (protein tyrosine phosphatase non-receptor type 11)
- NRAS (NRAS proto-oncogene, GTPase)
- KRAS (KRas proto-oncogene, GTPase)
- HRAS (HRas proto-oncogene, GTPase)
- RAF1 (Raf-1 proto-oncogene, serine/threonine kinase)
- SOS1 (SOS Ras/Rac guanine nucleotide exchange factor 1)

Study: PMC4267483
